Organism: Homo sapiens
Source: Harmonizome
curated annotations of genes with molecular functions

serine-type aminopeptidase activity: F11, F12
  Catalysis of the hydrolysis of a peptide bond not more than three residues from the N-terminus of a polypeptide chain by a catalytic mechanism that involves a catalytic triad consisting of a serine nucleophile that is activated by a proton relay involving an acidic residue (e.g. aspartate or glutamate) and a basic residue (usually histidine). (Gene Ontology, GO_0070009)
methylenetetrahydrofolate dehydrogenase (nad+) activity: MTHFD2, MTHFD2L
  Catalysis of the reaction: 5,10-methylenetetrahydrofolate + NAD(+) = 5,10-methenyltetrahydrofolate + NADH. (Gene Ontology, GO_0004487)
hla-a specific activating mhc class i receptor activity: CTSH
  Combining with a MHC class I molecule of the HLA-A subclass to mediate signaling that activates a lymphocyte. (Gene Ontology, GO_0030108)
(alpha-n-acetylneuraminyl-2,3-beta-galactosyl-1,3)-n-acetyl-galactosaminide 6-alpha-sialyltransferase activity: ST6GALNAC4
  Catalysis of the reaction: alpha-N-acetylneuraminyl-(2->3)-beta-D-galactosyl-(1->3)-N-acetyl-D-galactosaminyl-R + CMP-N-acetyl-beta-neuraminate = alpha-N-acetylneuraminyl-(2->3)-beta-D-galactosyl-(1->3)-[N-acetyl-alpha-neuraminyl-(2->6)]-N-acetyl-D-galactosaminyl-R + CMP. (Gene Ontology, GO_0047290)
nucleotide phosphatase activity, acting on free nucleotides: DUSP11, NTPCR, NUDT16, PGP
  Catalysis of the reaction: nucleotide + H2O = nucleotide + phosphate. (Gene Ontology, GO_0098519)
voltage-gated sodium channel activity involved in purkinje myocyte action potential: SCN1B, SCN5A
  Catalysis of the transmembrane transfer of a sodium ion by a voltage-gated channel through the plasma membrane of a Purkinje myocyte contributing to the depolarization phase of an action potential. A voltage-gated channel is a channel whose open state is dependent on the voltage across the membrane in which it is embedded. (Gene Ontology, GO_0086062)
thyroid hormone receptor coactivator activity: ACTN2, MED1, MED16, NCOA2
  The function of a transcription cofactor that activates transcription in conjunction with a thyroid hormone-dependent nuclear receptor from a RNA polymerase II promoter; does not bind DNA itself. (Gene Ontology, GO_0030375)
growth hormone secretagogue receptor activity: GHSR
  Combining with ghrelin to initiate a change in cell activity. (Gene Ontology, GO_0001616)
prostaglandin-d synthase activity: HPGDS, PTGDS
  Catalysis of the reaction: prostaglandin H(2) = prostaglandin D(2). (Gene Ontology, GO_0004667)
phosphatidylinositol-4,5-bisphosphate 5-phosphatase activity: INPP5B, INPP5E, OCRL, PTPMT1, SYNJ1, SYNJ2
  Catalysis of the reaction: 1-phosphatidyl-1D-myo-inositol 4,5-bisphosphate + H(2)O = 1-phosphatidyl-1D-myo-inositol 4-phosphate + phosphate. (Gene Ontology, GO_0004439)
voltage-gated sodium channel activity involved in sa node cell action potential: SCN5A
  Catalysis of the transmembrane transfer of a sodium ion by a voltage-gated channel through the plasma membrane of an SA node cardiac muscle cell contributing to the depolarization phase of an action potential. A voltage-gated channel is a channel whose open state is dependent on the voltage across the membrane in which it is embedded. (Gene Ontology, GO_0086063)
corticotropin-releasing hormone receptor binding: CRH, GNAO1, GNAS, UCN, UCN2, UCN3
  Interacting selectively and non-covalently with a receptor for corticotropin-releasing hormone (CRH), a polypeptide hormone involved in the stress response. It is released by the hypothalamus and stimulates the release of corticotropin by the anterior pituitary gland. (Gene Ontology, GO_0051429)
short-chain fatty acid uptake transporter activity: SLC22A9
  Enables the directed movement of short-chain fatty acids into a cell or organelle. Short-chain fatty acids are fatty acids with a chain length of less than C6. (Gene Ontology, GO_0015636)
growth hormone-releasing hormone receptor binding: GHRH
  Interacting selectively and non-covalently with a growth hormone-releasing hormone receptor. (Gene Ontology, GO_0031770)
prenylated protein tyrosine phosphatase activity: PTP4A2, PTP4A3
  Catalysis of the reaction: prenylated-protein tyrosine phosphate + H2O = prenylated-protein tyrosine + phosphate. (Gene Ontology, GO_0004727)
histone methyltransferase activity (h4-r3 specific): PRMT1, PRMT6, PRMT7, PRMT8
  Catalysis of the reaction: S-adenosyl-L-methionine + (histone H4)-arginine (position 3) = S-adenosyl-L-homocysteine + (histone H4)-N-methyl-arginine (position 3). This reaction is the addition of a methyl group to arginine at position 3 of histone H4. (Gene Ontology, GO_0044020)
sodium channel inhibitor activity: CAMK2D, NEDD4, NEDD4L, PCSK9, SCN1B
  Stops, prevents, or reduces the activity of a sodium channel. (Gene Ontology, GO_0019871)
hydrolase activity, acting on acid carbon-carbon bonds, in ketonic substances: FAH, FAHD1, KYNU
  Catalysis of the hydrolysis of any acid carbon-carbon bond in a ketonic substance, a substance containing a keto (C=O) group. (Gene Ontology, GO_0016823)
prostaglandin-endoperoxide synthase activity: PTGS1, PTGS2
  Catalysis of the reaction: arachidonate + donor-H2 + 2 O2 = prostaglandin H2 + acceptor + H2O. (Gene Ontology, GO_0004666)
phosphatidylinositol n-acetylglucosaminyltransferase activity: PIGA, PIGC, PIGH, PIGP, PIGQ
  Catalysis of the reaction: UDP-N-acetyl-D-glucosamine + phosphatidylinositol = UDP + N-acetyl-D-glucosaminylphosphatidylinositol. (Gene Ontology, GO_0017176)
beta-1,3-galactosyl-o-glycosyl-glycoprotein beta-1,3-n-acetylglucosaminyltransferase activity: B3GNT3, B3GNT6, POMGNT1
  Catalysis of the reaction: beta-D-galactosyl-1,3-(N-acetyl-D-glucosaminyl-1,6)-N-acetyl-D-galactosaminyl-R + UDP-N-acetyl-D-glucosamine = N-acetyl-beta-D-glucosaminyl-1,3-beta-D-galactosyl-1,3-(N-acetyl-beta-D-glucosaminyl-1,6)-N-acetyl-D-galactosaminyl-R + UDP. (Gene Ontology, GO_0047223)
choriogonadotropin hormone receptor activity: LHCGR
  Combining with the choriogonadotropin hormone to initiate a change in cell activity. (Gene Ontology, GO_0035472)
eukaryotic translation initiation factor 2alpha kinase activity: EIF2AK1, EIF2AK2, EIF2AK3, EIF2AK4
  Catalysis of the reaction: ATP + [eukaryotic translation initiation factor 2 alpha subunit] = ADP + [eukaryotic translation initiation factor 2 alpha subunit] phosphate. (Gene Ontology, GO_0004694)
magnesium-dependent protein serine/threonine phosphatase activity: PDP2
  Catalysis of the reactions: protein serine phosphate + H2O = protein serine + phosphate; and protein threonine phosphate + H2O = protein threonine + phosphate. These reactions require the presence of magnesium. (Gene Ontology, GO_0004724)
glyceraldehyde-3-phosphate dehydrogenase (nad+) (phosphorylating) activity: GAPDH, GAPDHS
  Catalysis of the reaction: D-glyceraldehyde 3-phosphate + phosphate + NAD+ = 3-phospho-D-glyceroyl phosphate + NADH + H+. (Gene Ontology, GO_0004365)
azole transmembrane transporter activity: SLC15A4, SLC19A2, SLC19A3, SLC38A3, SLC38A7, TSPAN1
  Catalysis of the transfer of azole from one side of the membrane to the other. (Gene Ontology, GO_1901474)
glutathione dehydrogenase (ascorbate) activity: GSTO1, GSTO2
  Catalysis of the reaction: dehydroascorbate + 2 glutathione = L-ascorbate + glutathione disulfide. (Gene Ontology, GO_0045174)
tubulin-tyrosine ligase activity: TTL
  Catalysis of the reaction: ATP + detyrosinated alpha-tubulin + L-tyrosine = alpha-tubulin + ADP + phosphate. (Gene Ontology, GO_0004835)
hepatocyte growth factor-activated receptor activity: MET
  Combining with hepatocyte growth factor and transmitting the signal across the plasma membrane to initiate a change in cell activity. (Gene Ontology, GO_0005008)
3'-phosphoadenosine 5'-phosphosulfate binding: CHST12, CHST15, ENPP1, GAL3ST3, GAL3ST4, HS3ST5
  Interacting selectively and non-covalently with 3'-phosphoadenosine 5'-phosphosulfate (PAPS), a naturally occurring mixed anhydride. It is an intermediate in the formation of a variety of sulfo compounds in biological systems. (Gene Ontology, GO_0050656)

Collection: GO Molecular Function Annotations
